cerebrotendinous xanthomatosis
Homo sapiens, Rat Genome Database disease ontology annotations

A xanthomatosis that is characterized by a deficiency in the production of the bile acid, chenodeoxycholic acid that has material basis in homozygous or compound heterozygous mutation in the CYP27A1 gene, which encodes sterol 27-hydroxylase, on chromosome 2q35.

Identifier: DOID:4810
Synonyms: cerebral cholesterinoses; cerebral cholesterinosis; cerebrotendinous xanthomatoses; cholestanol storage disease; CTX; Van Bogaert Scherer Epstein disease
Parent terms: is a lipid metabolism disorder; is a xanthomatosis
Evidence codes: EXP inferred from experiment; IAGP association of genotype and phenotype

Genes annotated directly (1):
- CYP27A1 (cytochrome P450 family 27 subfamily A member 1): EXP from CTD PMID:12117727; IAGP from ClinVar; IAGP from OMIM; 39 more
